Disease: Primary myelofibrosis
Species: Homo sapiens
Database: Orphanet rare diseases and associated genes
Description: A rare myeloproliferative neoplasm characterized by stem-cell derived clonal over proliferation of mature myeloid lineages, such as erythrocytes, leukocytes, and megakaryocytes, with variable degrees of megakaryocyte atypia, associated with reticulin and/or collagen bone marrow fibrosis, osteosclerosis, ineffective erythropoiesis, angiogenesis, extramedullary hematopoiesis, and abnormal cytokine expression.
Identifier: ORPHA:824
Parent terms: is a Myeloproliferative neoplasm; is a Rare acquired aplastic anemia

Associated genes (4):
- CALR (calreticulin): disease-causing somatic mutation(s), PMID:24325256 PMID:24325359
- JAK2 (Janus kinase 2): disease-causing somatic mutation(s)
- MPL (MPL proto-oncogene, thrombopoietin receptor): disease-causing somatic mutation(s), PMID:16834459 PMID:16868251
- TET2 (tet methylcytosine dioxygenase 2): disease-causing somatic mutation(s), PMID:19557078 PMID:19262601
